microRNA set: COX8A
Species: Homo sapiens
Database: miEAA, miRTarBase mature

microRNAs (25):
- hsa-miR-134-5p
- hsa-miR-6825-5p
- hsa-miR-3118
- hsa-miR-5197-3p
- hsa-miR-139-3p
- hsa-miR-3913-3p
- hsa-miR-335-5p
- hsa-miR-105-5p
- hsa-miR-6837-5p
- hsa-miR-6089
- hsa-miR-7153-3p
- hsa-miR-26b-5p
- hsa-miR-298
- hsa-miR-484
- hsa-miR-6128
- hsa-miR-7854-3p
- hsa-miR-7113-5p
- hsa-miR-802
- hsa-miR-640
- hsa-miR-4719
- hsa-miR-3678-3p
- hsa-miR-1273h-3p
- hsa-miR-433-3p
- hsa-miR-4685-5p
- hsa-miR-7853-5p
